# WAY-272153

Organism: Homo sapiens
Source: Probes & Drugs

Targets (10):
- AMPC: biochemical pActivity 4.05
- GAA (alpha glucosidase): biochemical pActivity 6.6
- HTT (huntingtin): biochemical pActivity 4.95
- KMT2A (lysine methyltransferase 2A): biochemical pActivity 5.0
- LMNA (lamin A/C): biochemical pActivity 4.95
- MAPT (microtubule associated protein tau): biochemical pActivity 5.55
- MEN1 (menin 1): biochemical pActivity 5.0
- NPC1 (NPC intracellular cholesterol transporter 1): biochemical pActivity 5.5
- RAB9A (RAB9A, member RAS oncogene family): biochemical pActivity 5.55
- SMN1 (survival of motor neuron 1, telomeric): biochemical pActivity 4.8
